GO term: dolichyl-phosphate-mannose-protein mannosyltransferase Pmt5p-Pmt3p dimer complex
Species: Saccharomyces cerevisiae S288C
Database: Gene Ontology annotations
Description: A protein dimer complex that possesses dolichyl-phosphate-mannose-protein mannosyltransferase activity and, in S. cerevisiae, is composed of Pmt5p-Pmt3p.
Identifier: GO:0097585
Parent terms: is a dolichyl-phosphate-mannose-protein mannosyltransferase complex
Aspect: cellular component
Evidence codes: IDA direct assay; NAS non-traceable author statement

Genes annotated directly (2):
- PMT5 (putative dolichyl-phosphate-mannose-protein mannosyltransferase PMT5): part of, IDA PMID:12551906; NAS PMID:12551906
- PMT3 (dolichyl-phosphate-mannose-protein mannosyltransferase PMT3): part of, IDA PMID:12551906; NAS PMID:12551906
